Organism: Homo sapiens
Source: Enrichr library Rummagene signatures
Set type: gene sets mined from supplementary tables of open-access papers
Resource: https://rummagene.com/

Labelled up (23):
TMEFF2, SLC34A2, F8A1, POU2F2, GPR37, DSC3, ELMOD1, ISY1-RAB43, GDNF, PDGFRL, VIPR2, TGM2, F8A2, PNMA8B, TNFAIP6, ISY1, IGFBP3, ID3, AP3B2, F8A3, LCTL, MEX3B, TNC

Gene list: PMC8693663-mmc4.xlsx-Table S3-Up-regulated In hiPSC-derived qHSC-like Cells
Study: PMC8693663
